Relations of Homo sapiens PMCHL2 in MSigDB transcription factor motif sets, through Pathway Commons

PMCHL2 has its expression controlled by NR3C1; PGR.